microRNA set: Butyrate-induced histone acetylation
Species: Homo sapiens
Database: miEAA, miRPathDB WikiPathways mature

microRNAs (3):
hsa-miR-22-3p, hsa-miR-125b-5p, hsa-miR-10b-5p
